PPA2 (Homo sapiens): relations recorded in curated interaction databases

PPA2 interacts with AARS2 (BioGRID) [PMID 34079125]; ACADVL (BioGRID) [PMID 26186194]; ACSF2 (IntAct/BioGRID) [PMID 26186194, 28514442]; ACSS1 (IntAct/BioGRID) [PMID 26186194, 28514442, 33961781]; ADSL (BioGRID) [PMID 35831314]; AGR2 (BioGRID) [PMID 30575818]; AGRN (BioGRID) [PMID 29872149]; AIP (BioGRID) [PMID 26344197]; ARCN1 (BioGRID) [PMID 31536960]; ARPIN (IntAct/BioGRID) [PMID 26186194, 28514442, 33961781]; ASS1 (BioGRID) [PMID 35271311]; ASXL2 (BioGRID) [PMID 36180891]; ASXL3 (BioGRID) [PMID 36180891]; AUH (BioGRID) [PMID 32877691]; BAG3 (BioGRID) [PMID 23824909]; BIRC3 (BioGRID) [PMID 30948266]; BRCA2 (BioGRID) [PMID 27433848]; C1QBP (BioGRID) [PMID 32877691]; C1orf198 (BioGRID) [PMID 31536960]; CAT (BioGRID) [PMID 26344197]; CCNF (BioGRID) [PMID 36114006]; CD2AP (BioGRID) [PMID 26344197]; CFTR (IntAct) [PMID 36012204]; CHCHD2 (BioGRID) [PMID 26344197]; CLPP (IntAct/BioGRID) [PMID 26186194, 28514442, 31056398, 32628020].
PPA2 interacts with CLUAP1 (BioGRID) [PMID 29615496]; CLUH (BioGRID) [PMID 26186194, 33961781]; COMT (IntAct/BioGRID) [PMID 26496610]; CS (BioGRID) [PMID 32877691, 34079125]; CTSD (BioGRID) [PMID 35831314]; DNAJA1 (BioGRID) [PMID 33957083]; DUSP13A (BioGRID) [PMID 27432908]; DUSP13B (BioGRID) [PMID 27432908]; DUT (BioGRID) [PMID 26344197]; ENO1 (BioGRID) [PMID 31536960]; EXD2 (BioGRID) [PMID 32877691]; EZR (BioGRID) [PMID 26344197]; FASTKD5 (BioGRID) [PMID 32877691]; FGD5 (BioGRID) [PMID 33762435]; FHIP2B (IntAct) [PMID 34882091]; FKBP14 (BioGRID) [PMID 26344197]; GART (BioGRID) [PMID 35831314]; GATD3 (BioGRID) [PMID 31536960, 32877691]; GFM1 (BioGRID) [PMID 32877691]; GLRX5 (BioGRID) [PMID 31536960]; GLS (BioGRID) [PMID 26186194]; GRSF1 (BioGRID) [PMID 29395067]; GSTP1 (BioGRID) [PMID 31536960]; H1-3 (IntAct/BioGRID) [PMID 26186194, 28514442, 33961781]; HIBCH (BioGRID) [PMID 26344197].
PPA2 interacts with HINT1 (BioGRID) [PMID 31536960]; HINT2 (BioGRID) [PMID 31536960, 32877691]; HNRNPA2B1 (BioGRID) [PMID 35831314]; HNRNPD (BioGRID) [PMID 35831314]; HNRNPM (BioGRID) [PMID 35831314]; HSPD1 (IntAct/BioGRID) [PMID 29568061]; HTT (IntAct) [PMID 17500595, 32814053]; IMMP1L (IntAct/BioGRID) [PMID 31617661]; IMMP2L (IntAct/BioGRID) [PMID 31617661]; KAT6A (BioGRID) [PMID 36180891]; KDM4C (IntAct/BioGRID) [PMID 24981860]; LRPPRC (BioGRID) [PMID 32877691]; LRRK2 (IntAct/BioGRID) [PMID 31046837]; LYRM7 (IntAct/BioGRID) [PMID 26186194, 28514442, 33961781]; MCUR1 (BioGRID) [PMID 32877691]; MDH2 (BioGRID) [PMID 32877691]; MECR (IntAct/BioGRID) [PMID 26186194, 28514442]; MEPCE (BioGRID) [PMID 29845934]; METTL1 (BioGRID) [PMID 26344197]; METTL17 (BioGRID) [PMID 32877691]; MGST3 (IntAct) [PMID 29568061]; MPST (BioGRID) [PMID 31536960]; MRM1 (BioGRID) [PMID 29568061]; MTERF3 (BioGRID) [PMID 32877691]; MTG2 (BioGRID) [PMID 32877691].
PPA2 interacts with MTIF2 (IntAct/BioGRID) [PMID 26186194, 28514442, 32877691, 33961781]; MTIF3 (BioGRID) [PMID 32877691]; MTRES1 (BioGRID) [PMID 32877691]; MTRF1 (BioGRID) [PMID 32877691]; MTRF1L (BioGRID) [PMID 32877691]; MYC (IntAct/BioGRID) [PMID 21150319, 35013218]; NAV1 (BioGRID) [PMID 26344197]; NDUFAF5 (IntAct/BioGRID) [PMID 28514442]; NEDD8 (BioGRID) [PMID 26344197]; NENF (BioGRID) [PMID 31536960]; NIPSNAP3A (IntAct/BioGRID) [PMID 26186194, 28514442]; NNT (BioGRID) [PMID 26186194]; NOS2 (BioGRID) [PMID 31536960]; PAWR (BioGRID) [PMID 35831314]; PCBP1 (BioGRID) [PMID 35831314]; PCCB (BioGRID) [PMID 26186194]; PDHA1 (BioGRID) [PMID 34079125]; PDK1 (IntAct/BioGRID) [PMID 29568061]; PDP1 (BioGRID) [PMID 31536960]; PDPR (BioGRID) [PMID 26186194]; PJA2 (BioGRID) [PMID 35918402]; PLIN3 (BioGRID) [PMID 26344197]; PMPCB (BioGRID) [PMID 32877691]; PNPT1 (BioGRID) [PMID 26186194]; PPA1 (BioGRID) [PMID 35831314].
PPA2 interacts with PPP1R11 (BioGRID) [PMID 26344197]; PRNP (IntAct/BioGRID) [PMID 29791485]; RAB1A (BioGRID) [PMID 35831314]; RDX (BioGRID) [PMID 35831314]; RECQL4 (BioGRID) [PMID 29229926]; RHOG (BioGRID) [PMID 31871319]; SAR1B (BioGRID) [PMID 35271311]; SCPEP1 (BioGRID) [PMID 26344197]; SERPINH1 (BioGRID) [PMID 35831314]; SIRT4 (IntAct) [PMID 25525879]; SLC25A24 (BioGRID) [PMID 31536960]; SOCS6 (BioGRID) [PMID 28883622]; SOD2 (BioGRID) [PMID 31536960]; SRI (BioGRID) [PMID 31536960]; SSBP1 (BioGRID) [PMID 32877691]; STIP1 (BioGRID) [PMID 35831314]; SYNC (IntAct/BioGRID) [PMID 28514442, 33961781]; TANGO2 (BioGRID) [PMID 26344197]; TAX1BP1 (BioGRID) [PMID 33545068]; TBCA (BioGRID) [PMID 31536960]; TBRG4 (BioGRID) [PMID 32877691]; TCOF1 (BioGRID) [PMID 31536960]; TFAM (BioGRID) [PMID 32877691]; TIMM8A (BioGRID) [PMID 31536960]; TOP3B (BioGRID) [PMID 35748872].
PPA2 interacts with TRAP1 (BioGRID) [PMID 34079125]; TRIM63 (BioGRID) [PMID 31391242]; TRIM67 (BioGRID) [PMID 36215168]; TRMT61B (IntAct/BioGRID) [PMID 29568061]; TSFM (BioGRID) [PMID 32877691]; TUFM (BioGRID) [PMID 32877691]; TXNDC12 (BioGRID) [PMID 31536960]; UFM1 (BioGRID) [PMID 26344197]; VKORC1 (BioGRID) [PMID 21103663]; VWA8 (BioGRID) [PMID 32877691]; WARS1 (BioGRID) [PMID 35831314]; ZRANB1 (BioGRID) [PMID 35944360]; ZWINT (IntAct/BioGRID) [PMID 26496610].